sodium ion export across plasma membrane
Xenopus laevis, Gene Ontology annotations

The directed movement of sodium ions from inside of a cell, across the plasma membrane and into the extracellular region.

Identifier: GO:0036376
Synonyms: sodium ion export from cell
Parent terms: is a sodium ion transmembrane transport; is a export across plasma membrane
Aspect: biological process
Evidence codes: IDA direct assay

Genes annotated directly (2):
- atp1b1.S (ATPase Na+/K+ transporting subunit beta 1 S homeolog): acts upstream of or within, IDA PMID:19542013
- atp1a1.L (ATPase Na+/K+ transporting subunit alpha 1 L homeolog): acts upstream of or within, IDA PMID:19542013
